Keratinocyte, Lymphoid tissue, Melanoma
Homo sapiens, CellMarker 2.0

Cell Ontology: CL:0000312
Papers: Spatial transcriptomics at subspot resolution with BayesSpace. Nature biotechnology 2021 (PMID 34083791)
Tissue: Lymphoid tissue
Condition: Melanoma

Marker genes (4):
- KRT1 (keratin 1): experiment (PMID 34083791)
- KRT10 (keratin 10): experiment (PMID 34083791)
- KRT14 (keratin 14): experiment (PMID 34083791)
- KRT5 (keratin 5): experiment (PMID 34083791)
